non-syndromic X-linked intellectual disability 21
Rattus norvegicus, Alliance of Genome Resources disease annotations

A non-syndromic X-linked intellectual disability characterized by a spectrum of cognitive neurologic impairments ranging from moderate mental retardation to high-functioning autism that has material basis in hemizygous mutation in the IL1RAPL1 gene on chromosome Xp21.3-p21.2.

Identifier: DOID:0112022
Synonyms: INTELLECTUAL DISABILITY, X-LINKED 21; MRX21; MRX34; XLID21; X-linked intellectual developmental disorder 21; X-linked mental retardation 21
Parent terms: is a non-syndromic X-linked intellectual disability; is a X-linked recessive disease
Evidence codes: IEA electronic annotation

Associated genes (1):
- Il1rapl1 (interleukin 1 receptor accessory protein-like 1): implicated via orthology, IEA based on IL1RAPL1 (Hsa)
